Transcription factor: ZNF365 (zinc finger protein 365)
Species: Homo sapiens
Database: ChEA3 tissue library, heart
Content: genes co-expressed with the factor in samples of this tissue

Co-expressed genes (300):
TRIM61, FTH1P20, BTN2A2, CASP14, CTD-2161E19.1, VDAC1P2, LINS1, EEF1A1P29, PTPRT, LRRC4B, ZNF227, CHMP4C, POLR3A, RORB, GAPDHS, AP5B1, TNFSF4, ASPN, TKFC, FKRP, INO80C, PLD2, DISP2, HIRIP3, CROCCP3,
CELSR2, NME7, CTB-63M22.1, HEMK1, LIN37, HDAC1, ALG10B, UFD1, TUBGCP3, MCUR1, UBASH3B, CEP97, TBCEL, UBXN2B, CEP250, DNAJC9, ZNF587B, DVL2, C1orf122, SSX2IP, GLOD4, STXBP1, KRR1, DPY19L3, MRPL30,
GABPA, MAPK14, RNF20, MAFG, RNF40, C2orf92, C22orf39, DR1, WIZ, STX12, CTDSPL2, EPRS1, ZNF655, CCNT1, C19orf47, SLC7A2, DNAJC7, RALB, ARL2, SSR4, ZNF609, RAB14, MCM4, CASC3, SCAP,
SNF8, DOCK1, LETMD1, SNRPE, LRIG2, UBQLN1, MIEF1, ZFP90, GLO1, TUSC3, MOB1A, NPIPA1, PPP4R2, PLEKHA5, CTDSPL, BIRC2, HELZ, CHP1, SLC16A1, CCNL2, SBF2, PARVA, ATP2B1, SMARCC2, ARID1B,
FRYL, CAMK2B, CORO1C, TANGO2, NF1, MCM3, FERMT2, TRA2B, RPL23, ZBTB38, C3orf62, TAF1D, TUBB1, HECTD4, SHMT2, HNRNPM, DIRAS1, RBPMS, GNPTAB, SEC14L1, TMEM107, ZMYM2, PLEKHA2, HINT3, NUCKS1,
RMND5A, SERINC1, TMC5, WARS1, PRKAR2B, HNRNPD, CPEB4, JUN, ERICH3, SRSF1, FOXN3, HBA2, AP2M1, CPD, ADAM9, SRSF3, ZNF75A, PRRC2B, NPM1P14, EIF3A, CCAR1, EPHB4, MAP1B, SIAE, HBB,
FTO, ACAT1, STMN1, RPL32, EIF4A1, RPL23A, CCNL1, AC005758.1, RP11-153F5.3, CTD-2372A4.1, GIMD1, RPL39, AC004129.7, HES7, OR7E18P, RPS17P15, SMIM21, RP11-361F15.5, ATP6V0E1P2, AP000797.2, RPS12P2, CTD-2008P7.5, CDRT15P10, AC017080.1, TBC1D21,
RP11-155G15.3, RPL7P34, CRIPTOP4, CTC-503J8.2, RP11-731C17.1, KRTAP21-2, RP11-665E10.5, RP5-1132H15.3, RP11-272P10.3, RP11-478C6.4, RP11-123J14.4, RP11-187E13.3, RP11-331H2.3, RP11-345I18.6, RP11-136G2.1, RP11-270L13.1, IFNB1, LCE2A, RP11-216P16.6, AC073325.2, RP11-793I11.1, RPL7P43, CALM2P1, CTD-2045M21.1, RP13-122B23.9,
CH17-78J1.1, RP11-44N17.2, AC009263.2, OR2AK2, RP11-124D2.1, IPO7P1, RP11-648M2.1, RPL39P38, BTG4, RP11-96J19.4, AC016700.4, SRIP2, MT2P1, OR2T10, RP11-548K12.3, MESTP2, MTHFD2P5, HLFP1, UBL5P3, IFNA12P, PTGES3P4, PGAM5P1, KRT43P, SPTLC1P4, TRBV20OR9-2,
KRTAP4-8, RP11-690C23.3, DLEC1P1, RP11-321E2.10, HSPA8P13, RPL37P10, RP11-231C14.8, SPANXN5, TAAR1, WI2-2373I1.1, MTND4LP17, RNF10P1, CTD-3093M3.1, RP11-219H23.2, IFNA8, RP11-432M8.12, RP11-536C10.19, RP5-1052M9.1, HLA-S, PRSS3P3, KRABD5P1, RP11-779O18.4, TMSB10P2, RP11-432I13.5, RP11-1281K21.10,
FTMT, RP11-216M21.8, RP11-1217F2.22, PRAMEF12, RP11-359P18.1, RP11-524L6.3, UGT1A2P, RP11-927P21.11, MESTP4, AC104698.2, RP11-368J21.4, KB-1572G7.4, RP11-107P7.1, RP11-318G8.1, OPN1LW, RP11-811O14.1, RP11-603B13.1, FTLP1, SDR42E1P3, MARK2P15, AC098614.3, CTD-2287O16.3, CTC-360J11.5, AC013403.13, RPL29P32,
RP11-555K2.2, OR6J1, AC002486.3, RP11-1J4.1, C1QBPP1, NOS2P4, LL0XNC01-37G1.2, KB-1042C11.1, TSEN15P1, RP11-313I2.7, CTD-2309H9.4, GSTA5, TMT1AP1, RP11-1E11.1, AL133247.3, RP11-561C5.1, CTD-2085J24.5, PRSS3P4, RP11-344N17.6, HMGB1P25, RP11-444J21.2, RP11-747H12.3, AF146191.1, RP11-91A18.1, HMGB3P13
